Cyclic nucleotide gated channels (CNG)
Homo sapiens, HGNC gene groups

Cyclic nucleotide-gated ion channels or CNG channels are ion channels that function in response to the binding of cyclic nucleotides. CNG channels are nonselective cation channels that are found in the membranes of various tissue and cell types, and are significant in sensory transduction as well as cellular development. Their function can be the result of a combination of the binding of cyclic nucleotides (cGMP and cAMP) and either a depolarization or a hyperpolarization event. Initially discovered in the cells that make up the retina of the eye, CNG channels have been found in many different cell types across both the animal and the plant kingdoms. CNG channels have a very complex structure with various subunits and domains that play a critical role in their function. CNG channels are significant in the function of various sensory pathways including vision and olfaction, as well as in other key cellular functions such as hormone release and chemotaxis.

Identifier: HGNC group 250
Parent terms: subgroup of Voltage gated ion channels

Members (10):
CNGA1 CNGA2 CNGA3 CNGA4 CNGB1 CNGB3 HCN1 HCN2 HCN3 HCN4
